MP_ABNORMAL_DUCTUS_VENOSUS_TOPOLOGY
Mus musculus, MSigDB 2026.2.Mm, Mammalian Phenotype Ontology

aberrant position or orientation of the embryonic connection between the portal vein and inferior vena cava formed by the left umbilical vein that allows oxygenated blood to bypass the developing liver during the time when this connection is normally open; this normally closes during develpment to adulthood

Exact source: MP:0013874

Members (5):
Setd5, Morc2a, Kifbp, Brd2, B9d2
